Curated Gene Ontology annotations of one organism
Evidence codes: EXP inferred from experiment; IPI physical interaction; ISS sequence or structural similarity

DNA topoisomerase type II (double strand cut, ATP-hydrolyzing) activity (molecular function, GO:0003918)
- gyrB (DNA gyrase subunit B): enables, ISS

arginine racemase activity (molecular function, GO:0047679)
- lyr (Lysine racemase): enables, EXP PMID:23118975

identical protein binding (molecular function, GO:0042802)
- lrp (Leucine-responsive regulatory protein): enables, IPI with UniProtKB:O05140 PMID:21642464

lysine racemase activity (molecular function, GO:0018113)
- lyr: enables, EXP PMID:23118975

bacterial-type flagellum basal body (cellular component, GO:0009425)
- flgB (Flagellar basal body rod protein FlgB): located in, ISS

cell outer membrane (cellular component, GO:0009279)
- A0A1J0CL75 (Outer membrane porin F): located in, ISS

cytoplasm (cellular component, GO:0005737)
- dnaN (Beta sliding clamp): located in, ISS
- gyrB: located in, ISS

periplasmic space (cellular component, GO:0042597)
- lyr: located in, ISS

Organism: Proteus mirabilis
